Gene set: lepidic
Species: Homo sapiens
Database: Harmonizome dataset GeneRIF Biological Term Annotations
Set type: biological term
Association: gene-biological term associations from literature-supported statements describing functions of genes
Measurement: association by literature curation

Genes (7):
- ALK (ALK receptor tyrosine kinase)
- BRAF (B-Raf proto-oncogene, serine/threonine kinase)
- CADM1 (cell adhesion molecule 1)
- EGFR (epidermal growth factor receptor)
- KRAS (KRas proto-oncogene, GTPase)
- SHH (sonic hedgehog signaling molecule)
- TTF1 (transcription termination factor 1)
